Organism: Homo sapiens
Source: Harmonizome dataset GO Molecular Function Annotations 2015
Set type: molecular function

Genes (9):
- AMHR2 (anti-Mullerian hormone receptor type 2)
- FSHR (follicle stimulating hormone receptor)
- GNRHR (gonadotropin releasing hormone receptor)
- GPR173 (G protein-coupled receptor 173)
- LHCGR (luteinizing hormone/choriogonadotropin receptor)
- MCHR1 (melanin concentrating hormone receptor 1)
- PAX8 (paired box 8)
- RXFP2 (relaxin family peptide receptor 2)
- TSHR (thyroid stimulating hormone receptor)

Set: protein-hormone receptor activity
Combining with a protein hormone to initiate a change in cell activity. (Gene Ontology, GO_0016500)
Link: http://amigo.geneontology.org/amigo/term/GO:0016500
